Organism: Rattus norvegicus
Source: Gene Ontology annotations
Aspect: biological process
Evidence codes: ISO sequence orthology

Genes annotated directly (3):
- Mir128-1 (microRNA 128-1): involved in, ISO
- Mir128-2 (microRNA 128-2): involved in, ISO
- Mir148a (microRNA 148a): involved in, ISO

GO term: negative regulation of lipoprotein transport
Any process that stops, prevents or reduces the frequency, rate or extent of lipoprotein transport.
Identifier: GO:0140076
Parent terms: is a negative regulation of protein transport; is a regulation of lipoprotein transport
Regulates: negatively regulates lipoprotein transport
